Organism: Xenopus tropicalis
Source: Gene Ontology annotations
Aspect: molecular function
Evidence codes: IBA biological aspect of ancestor; IEA electronic annotation

Genes annotated directly (1):
- dhodh: enables, IEA; IBA

GO term: dihydroorotate dehydrogenase activity
Catalysis of the reaction: (S)-dihydroorotate + A = AH(2) + orotate.
Identifier: GO:0004152
Parent terms: is a oxidoreductase activity, acting on the CH-CH group of donors
Child terms with annotated genes: dihydroorotate dehydrogenase (quinone) activity (1)
